# X-linked myopathy with excessive autophagy

Organism: Drosophila melanogaster
Source: Alliance of Genome Resources disease annotations
Evidence codes: IEA electronic annotation

A myopathy that is characterized by childhood onset of progressive muscle weakness and atrophy primarily affecting the proximal muscles in males between 5 and 10 years old, has material basis in mutation in the VMA21 gene on chromosome Xq28.

Associated genes (2):
- CG5969 (uncharacterized protein): implicated via orthology, IEA based on VMA21 (Hsa), VMA21 (Sce)
- CG42359 (uncharacterized protein): implicated via orthology, IEA based on VMA21 (Hsa)

Identifier: DOID:0050760
Synonyms: MEAX; XMEA
Parent terms: is a X-linked recessive disease; is a myopathy
